Thermococcus sp. JCM 11816: curated Gene Ontology annotations
Source: UniProt-GOA
Evidence codes: ISS sequence or structural similarity

proteasome core complex, alpha-subunit complex (cellular component, GO:0019773)
- psmA (Proteasome subunit alpha): part of, ISS
